Organism: Homo sapiens
Source: ChEA3 tissue library, upper GI
Content: genes co-expressed with the factor in samples of this tissue

Co-expressed genes (300):
MIR1915HG, SLC10A1, NPM1P24, MORC1, GOLGA2P9, IGSF22, AC007229.3, C6orf163, POLR3GL, SELENOI, AKAP11, TNFRSF19, ZNF662, RP11-574F21.3, BAD, PADI4, KCNF1, PNLIPRP2, CHIC2, PTPRN2, FRMD5, STAU2, SRRM4, ARF6, DHRS1,
SLC25A11, FOXO1, RP11-172F4.2, RP11-401N16.2, PLK4, GCLC, CATSPERD, RPL23AP74, BNIPL, TMEM86A, SMKR1, TMEM187, HDX, CTC-550B14.1, SRGAP2D, COA4, TIMM8A, TMEM214, THOC2, RP11-465N4.2, SSH3, GASK1B, CCDC159, ZKSCAN2, RP11-353H3.1,
VIRMA, KIF5C, SRM, ASNSD1, RARA, INO80C, C11orf68, GALNS, TLCD3A, CIP2A, NIM1K, TSSK3, SRR, SFT2D3, DEPDC7, MTRNR2L7, INTS9, SLC39A11, IMPACT, RP11-452D2.2, ANKRD46, RABGEF1, RPL23AP7, TBC1D23, SKA2,
RPL13AP2, GRSF1, HEXA, CEP19, REV3L, ZNF396, ZNF418, ALDH8A1, USP16, PSMD7, HIC1, BCRP2, NLRP3, RP11-762I7.5, ZNF12, NAA40, YME1L1, SF3B5, MSMO1, GAS1, ZNF443, CKLF-CMTM1, FAM133CP, RP11-100N21.1, RPL7P32,
RP11-542C16.2, ZNF286B, RP11-458F8.3, PDE4A, ZNF8, ZNF254, MTCO3P12, GTF2H2B, AC091633.2, CCNH, CMBL, CDYL, ZNF461, NKAPP1, IQCE, ZKSCAN8, DACH1, MRPL17, PRKAB2, SLC22A20P, VAMP1, GS1-124K5.12, ADAM19, RP11-722G7.1, GFM2,
NABP2, ZNF260, CT55, RPL26P3, LZTS2, ZNF571, CMC4, DCLK2, PDE6A, KIAA2013, UBL7, IPO8, TRAPPC3, CD28, FANCD2, ELOF1, ARGFXP1, THOC5, ZNF101, STAC2, RP11-40H20.5, BRIX1, MAGEB3, TANGO2, RP11-158N24.1,
KARS1P1, RP11-177C12.4, CEP41, ARPIN-AP3S2, FABP5P11, RPS3AP6, GLIS2, RPL26P34, RPL18AP2, COL24A1, TMEM62, OR7E5P, FBXL8, RP11-445N18.3, CTD-2161E19.1, LDHBP2, MTLN, TFAP4, NACA4P, CNNM1, RMP64, RP11-744K17.8, ATP5MC2P3, KPNA3, CENATAC,
POU3F2, ZFAND1, ZNF655, AC005189.6, UBE2D3P1, GRM8, U40455.1, P2RY11, TFG, RPL31P11, RP11-436J20.1, FBXL7, TIMM8BP2, SLC14A1, ZNF354C, RP11-211G3.2, PDE1A, RALYL, SDHAP3, NMT2, PBX3, RPS4XP4, RWDD3, RASSF8, C2orf92,
CTD-3214H19.12, EPHB2, TMEM25, DHX15, TRAPPC2, RP11-864N7.2, RPL37P15, RPSAP29, CRYL1, GINS4, FLG2, RPS19P1, TXNDC16, GGPS1, UBP1, RP11-757C15.4, LACTB, RP11-341D18.6, STK33P1, ARHGAP11B, AP4S1, RP11-385J1.3, RP11-567M21.3, ZNF91, HNRNPLL,
PALM2AKAP2, AC007040.11, RP11-466F5.3, TMEM18, PSPN, PALM3, TM6SF2, C5orf15, TMEM33, CYP2E1, TIMM29, KRT8P51, CERK, PCDHB7, TMEM186, EEF1A1P30, SDE2, GTF2H1, MRS2, MOAP1, RPL21P39, FBXO5, RPL34P23, SSPOP, NPAS3,
NRIP3, RP11-798K23.5, CHST14, HDAC4, CA13, AC002366.3, METTL3, RP13-15M17.1, HYPK, MTRNR2L3, PDPN, TMEM39A, CABLES1, CTC-458A3.1, AC090602.2, ACAD10, RP11-40C6.2, CEP57, APPL2, BSN, AL513523.1, AL513523.2, ACOT13, DPM1, GPBP1L1,
LARGE1, LENG9, ZNF713, DPY19L2, SGSM1, MBLAC2, NUP153, ZNF239, MSX2, CNNM3, PCDHB3, NOL8, IER5, ZNF230, CCDC149, TOB2, UEVLD, NUDCD1, MVB12A, CRPPA, KIF18A, NFKBIL1, MSANTD2, GRIN3B, NLRP1

Transcription factor: LIN54 (lin-54 DREAM MuvB core complex component)
